MST1R
Homo sapiens, Harmonizome dataset Kinase Library Tyrosine Kinome Atlas

macrophage stimulating 1 receptor. This gene encodes a cell surface receptor for macrophage-stimulating protein (MSP) with tyrosine kinase activity. The mature form of this protein is a heterodimer of disulfide-linked alpha and beta subunits, generated by proteolytic cleavage of a single-chain precursor. The beta subunit undergoes tyrosine phosphorylation upon stimulation by MSP. This protein is expressed on the ciliated epithelia of the mucociliary transport apparatus of the lung, and together with MSP, thought to be involved in host defense. Alternatively spliced transcript variants encoding different isoforms with different structural and biochemical properties have been described (PMID:8816464). [provided by RefSeq, Oct 2011] (NCBI Entrez Gene Database, 4486)

Set type: kinase
Association: substrate-kinase associations from high-thorughput and low-thoroughput phosphoproteomics data
Measurement: protein expression by mass spectrometry

Genes (100):
- ARHGAP30 (Rho GTPase activating protein 30)
- PLPPR4 (phospholipid phosphatase related 4)
- WWP2 (WW domain containing E3 ubiquitin protein ligase 2)
- UMPS (uridine monophosphate synthetase)
- PM20D2 (peptidase M20 domain containing 2)
- USP31 (ubiquitin specific peptidase 31)
- RALGPS2 (Ral GEF with PH domain and SH3 binding motif 2)
- KCNN1 (potassium calcium-activated channel subfamily N member 1)
- CHAF1B (chromatin assembly factor 1 subunit B)
- ITSN1 (intersectin 1)
- GTF2F2 (general transcription factor IIF subunit 2)
- TRIM25 (tripartite motif containing 25)
- FCHO1 (FCH and mu domain containing endocytic adaptor 1)
- STARD13 (StAR related lipid transfer domain containing 13)
- THRB (thyroid hormone receptor beta)
- SH2D3C (SH2 domain containing 3C)
- SNRPA1 (small nuclear ribonucleoprotein polypeptide A')
- SMG8 (SMG8 nonsense mediated mRNA decay factor)
- C12orf75 (chromosome 12 open reading frame 75)
- GOT2 (glutamic-oxaloacetic transaminase 2)
- CEP170B (centrosomal protein 170B)
- PPP2R5E (protein phosphatase 2 regulatory subunit B'epsilon)
- LURAP1L (leucine rich adaptor protein 1 like)
- RFTN1 (raftlin, lipid raft linker 1)
- LRPPRC (leucine rich pentatricopeptide repeat containing)
- ATP7A (ATPase copper transporting alpha)
- PWP2 (PWP2 small subunit processome component)
- SRP14 (signal recognition particle 14)
- GRAMD4 (GRAM domain containing 4)
- PPP1R14B (protein phosphatase 1 regulatory inhibitor subunit 14B)
- SIPA1L1 (signal induced proliferation associated 1 like 1)
- PPP2CA (protein phosphatase 2 catalytic subunit alpha)
- JMY (junction mediating and regulatory protein, p53 cofactor)
- RASGRP4 (RAS guanyl releasing protein 4)
- DLG2 (discs large MAGUK scaffold protein 2)
- STX5 (syntaxin 5)
- NDUFS6 (NADH:ubiquinone oxidoreductase subunit S6)
- RUSC2 (RUN and SH3 domain containing 2)
- SLC7A6 (solute carrier family 7 member 6)
- DLG3 (discs large MAGUK scaffold protein 3)
- SNU13 (small nuclear ribonucleoprotein 13)
- NUMA1 (nuclear mitotic apparatus protein 1)
- MND1 (meiotic nuclear divisions 1)
- ARRDC3 (arrestin domain containing 3)
- RPL36AL (ribosomal protein L36a like)
- HCST (hematopoietic cell signal transducer)
- ZC3HAV1 (zinc finger CCCH-type containing, antiviral 1)
- MST1R (macrophage stimulating 1 receptor)
- DCAF13 (DDB1 and CUL4 associated factor 13)
- OPHN1 (oligophrenin 1)
- DDIAS (DNA damage induced apoptosis suppressor)
- HDAC6 (histone deacetylase 6)
- ELFN2 (extracellular leucine rich repeat and fibronectin type III domain containing 2)
- PCDH7 (protocadherin 7)
- CBFB (core-binding factor subunit beta)
- KIF20A (kinesin family member 20A)
- SLC39A3 (solute carrier family 39 member 3)
- TGOLN2 (trans-golgi network protein 2)
- PTBP3 (polypyrimidine tract binding protein 3)
- ZDHHC18 (zDHHC palmitoyltransferase 18)
- POP4 (POP4 ribonuclease P/MRP subunit)
- NDUFB10 (NADH:ubiquinone oxidoreductase subunit B10)
- TIGIT (T cell immunoreceptor with Ig and ITIM domains)
- FKBP5 (FKBP prolyl isomerase 5)
- ASPM (assembly factor for spindle microtubules)
- PRUNE2 (prune homolog 2 with BCH domain)
- GATAD2B (GATA zinc finger domain containing 2B)
- SEC14L2 (SEC14 like lipid binding 2)
- SEC14L3 (SEC14 like lipid binding 3)
- PABPC3 (poly(A) binding protein cytoplasmic 3)
- FCRL4 (Fc receptor like 4)
- MYL12B (myosin light chain 12B)
- EXPH5 (exophilin 5)
- C1orf210 (chromosome 1 open reading frame 210)
- MAP4 (microtubule associated protein 4)
- DLG1 (discs large MAGUK scaffold protein 1)
- INVS (inversin)
- RRN3 (RNA polymerase I transcription factor RRN3)
- CCT8 (chaperonin containing TCP1 subunit 8)
- IRS4 (insulin receptor substrate 4)
- FCRL6 (Fc receptor like 6)
- RPS29 (ribosomal protein S29)
- KMT5A (lysine methyltransferase 5A)
- MUC16 (mucin 16, cell surface associated)
- TLK1 (tousled like kinase 1)
- SH2D1B (SH2 domain containing 1B)
- DDX39B (DExD-box helicase 39B)
- DDX39A (DExD-box helicase 39A)
- TRIOBP (TRIO and F-actin binding protein)
- GTF2E1 (general transcription factor IIE subunit 1)
- ATXN1 (ataxin 1)
- ARHGEF40 (Rho guanine nucleotide exchange factor 40)
- NAXE (NAD(P)HX epimerase)
- SPSB1 (splA/ryanodine receptor domain and SOCS box containing 1)
- KLHDC3 (kelch domain containing 3)
- TNK1 (tyrosine kinase non receptor 1)
- ZNF639 (zinc finger protein 639)
- CUEDC2 (CUE domain containing 2)
- MACO1 (macoilin 1)
- SRCIN1 (SRC kinase signaling inhibitor 1)
